Phenotype: Asymmetric growth
Species: Homo sapiens
Database: Human Phenotype Ontology gene annotations
Description: A growth pattern that displays an abnormal difference between the left and the right side.
Identifier: HP:0100555
Synonyms: Uneven or disproportionate growth of one body part compared to another
Parent terms: is a Growth abnormality
Child terms with annotated genes: Hemihypertrophy (27); Hemiatrophy (6); Lower limb asymmetry (51); Upper limb asymmetry (16)

Genes with this phenotype in their diseases (15):
- ARL6IP6 (ARF like GTPase 6 interacting protein 6): Cutis marmorata telangiectatica congenita (ORPHA:1556, occasional)
- NRAS (NRAS proto-oncogene, GTPase): Linear nevus sebaceus syndrome (ORPHA:2612, very frequent)
- GNA11 (G protein subunit alpha 11): Cutis marmorata telangiectatica congenita (ORPHA:1556, occasional)
- PIK3CA (phosphatidylinositol-4,5-bisphosphate 3-kinase catalytic subunit alpha): Megalencephaly-capillary malformation-polymicrogyria syndrome (ORPHA:60040, very frequent); CLOVES syndrome (ORPHA:140944, frequent); CLAPO syndrome (ORPHA:168984, frequent)
- EXT2 (exostosin glycosyltransferase 2): Multiple osteochondromas (ORPHA:321, occasional)
- HRAS (HRas proto-oncogene, GTPase): Linear nevus sebaceus syndrome (ORPHA:2612, very frequent)
- PLAG1 (PLAG1 zinc finger): Silver-Russell syndrome due to a point mutation (ORPHA:397590, occasional)
- IGF2 (insulin like growth factor 2): Silver-Russell syndrome due to an imprinting defect of 11p15 (ORPHA:231140, very frequent); Silver-Russell syndrome due to a point mutation (ORPHA:397590, occasional)
- AKT1 (AKT serine/threonine kinase 1): Proteus syndrome (ORPHA:744, very frequent)
- H19 (H19 imprinted maternally expressed transcript): Silver-Russell syndrome due to an imprinting defect of 11p15 (ORPHA:231140, very frequent)
- CDKN1C (cyclin dependent kinase inhibitor 1C): Silver-Russell syndrome due to a point mutation (ORPHA:397590, occasional)
- GRB10 (growth factor receptor bound protein 10): Silver-Russell syndrome due to maternal uniparental disomy of chromosome 7 (ORPHA:96182, frequent)
- HMGA2 (high mobility group AT-hook 2): Silver-Russell syndrome due to a point mutation (ORPHA:397590, occasional)
- KRAS (KRas proto-oncogene, GTPase): Linear nevus sebaceus syndrome (ORPHA:2612, very frequent)
- EXT1 (exostosin glycosyltransferase 1): Multiple osteochondromas (ORPHA:321, occasional)

Further genes annotated to more specific terms (65):
- ACTB (actin beta)
- AGGF1 (angiogenic factor with G-patch and FHA domains 1)
- AKT2 (AKT serine/threonine kinase 2)
- BPTF (bromodomain PHD finger transcription factor)
- BRCA2 (BRCA2 DNA repair associated)
- CASZ1 (castor zinc finger 1)
- COL2A1 (collagen type II alpha 1 chain)
- CRNKL1 (crooked neck pre-mRNA splicing factor 1)
- CTR9 (CTR9 component of Paf1/RNA polymerase II complex)
- CTSK (cathepsin K)
- DACT1 (dishevelled binding antagonist of beta catenin 1)
- DIS3L2 (DIS3 like 3'-5' exoribonuclease 2)
- DMP1 (dentin matrix acidic phosphoprotein 1)
- DNMT3A (DNA methyltransferase 3 alpha)
- EBP (EBP cholestenol delta-isomerase)
- EFNB1 (ephrin B1)
- ENPP1 (ectonucleotide pyrophosphatase/phosphodiesterase 1)
- FN1 (fibronectin 1)
- GABRD (gamma-aminobutyric acid type A receptor subunit delta)
- GeneID:105259599
- GNAQ (G protein subunit alpha q)
- GPC3 (glypican 3)
- HNF1B (HNF1 homeobox B)
- HOXD13 (homeobox D13)
- HSPG2 (heparan sulfate proteoglycan 2)
- IDH1 (isocitrate dehydrogenase (NADP(+)) 1)
- IDH2 (isocitrate dehydrogenase (NADP(+)) 2)
- KAT6A (lysine acetyltransferase 6A)
- KCNAB2 (potassium voltage-gated channel subfamily A regulatory beta subunit 2)
- KCNQ1 (potassium voltage-gated channel subfamily Q member 1)
- KCNQ1OT1 (KCNQ1 opposite strand/antisense transcript 1)
- LEMD3 (LEM domain containing 3)
- LUZP1 (leucine zipper protein 1)
- MAPK1 (mitogen-activated protein kinase 1)
- MAPRE2 (microtubule associated protein RP/EB family member 2)
- MMP23B (matrix metallopeptidase 23B)
- MNX1 (motor neuron and pancreas homeobox 1)
- MPV17 (mitochondrial inner membrane protein MPV17)
- PDPN (podoplanin)
- PORCN (porcupine O-acyltransferase)
- POU6F2 (POU class 6 homeobox 2)
- PRDM16 (PR/SET domain 16)
- PRKCZ (protein kinase C zeta)
- PSMD12 (proteasome 26S subunit, non-ATPase 12)
- PTEN (phosphatase and tensin homolog)
- PTH1R (parathyroid hormone 1 receptor)
- PTHLH (parathyroid hormone like hormone)
- RASA1 (RAS p21 protein activator 1)
- RERE (arginine-glutamic acid dipeptide repeats)
- REST (RE1 silencing transcription factor)
- RNF125 (ring finger protein 125)
- SALL1 (spalt like transcription factor 1)
- SATB2 (SATB homeobox 2)
- SETD5 (SET domain containing 5)
- SKI (SKI proto-oncogene)
- SPEN (spen family transcriptional repressor)
- TONSL (tonsoku like, DNA repair protein)
- TRIM28 (tripartite motif containing 28)
- TRIP13 (thyroid hormone receptor interactor 13)
- TRPV4 (transient receptor potential cation channel subfamily V member 4)
- TUBB (tubulin beta class I)
- UBE4B (ubiquitination factor E4B)
- USP9X (ubiquitin specific peptidase 9 X-linked)
- WT1 (WT1 transcription factor)
- ZNF699 (zinc finger protein 699)
